Organism: Mus musculus
Source: Gene Ontology annotations
Aspect: biological process
Evidence codes: IDA direct assay; IMP mutant phenotype; ISO sequence orthology

Genes annotated directly (1):
- Hes7 (hes family bHLH transcription factor 7): acts upstream of or within, IDA PMID:11641270; IMP PMID:15170214

Genes annotated directly: involved in, ISO (4):
Grin2b, Grin3a, Grin2a, Grin1

Further genes annotated to more specific terms (248):
Slit3, Fzd4, Mup1, Hnrnpu, Egr1, Mycbp2, Jun, Igf1, Atoh7, Esr2, Ptprn, Gpr149, Mup5, Jund, Prmt5, Nhlh2, Clock, Npy5r, Hdac1, Ncor1, Nos2, Atf5, Pax4, Arrb2, Id3,
Ppp1cb, Nr5a1, Ppargc1a, Kiss1, Scn9a, Dpyd, Ptn, Dyrk1a, Rpe65, Schip1, Prokr1, Kdm5a, Dbp, Ppara, Sirt6, Bloc1s6, Ciart, Enox2, Ntrk1, Gsk3b, Cry1, Gdf10, Mmp19, Has2, Trp53,
Aanat, Mdk, Klf10, Prokr2, Prkg2, Elovl4, Ntrk2, Stat5b, Nrip1, Mettl3, Hs3st2, Gabrb3, Oprk1, Rai1, Pla2g4a, Per2, Kcnma1, Ca2, Nr0b2, Creb1, Prok2, Bdnf, Maged1, Grk2, Atf4,
Pde4d, Zpbp2, Cartpt, Suv39h1, Mup2, Ep300, Ptx3, Hnrnpd, Chrna7, Rora, Ppp1ca, Agrp, Nr1d2, Hcrtr2, Ntrk3, Nfil3, Hnf1b, Nlgn3, Id4, Ncoa2, Timeless, Csnk1e, Npr2, Slc6a4, Csnk1d,
Afp, Id1, Edn2, Mmp2, Bmal2, Cavin3, Ppp1cc, Ahr, Relb, Erbb2, Arrb1, Pml, Bmal1, 2510009E07Rik, Mtnr1b, Nono, Fancb, Atp1a3, F7, Id2, Pcna, Fshb, Agt, Btbd9, Zfhx3,
Tnfaip6, Mta1, Adamts1, Npas2, Slit2, Amh, Mstn, Rorc, Zfp830, Usp2, Tnfrsf11a, Fshr, Mapk10, Ahcy, Crx, Bmpr1b, Serpinf1, Mttp, Scn11a, Cntnap2, Agrn, Drd2, Prf1, Nr5a2, Ddx5,
Casp2, Nampt, Per3, Star, Thrap3, Suv39h2, Egfr, Gpr176, Per1, Pten, Kcnd2, Col6a1, Mybbp1a, Impdh2, Sirt1, Rogdi, Six3, Inhba, Notch1, Rbm4b, Mup3, Has1, Gas2, Htr7, Lep,
Src, Sohlh2, Adnp, Huwe1, Srebf1, Nppc, Tyro3, Cldn4, Fas, Pdgfra, Ereg, Ndufa9, Nudt12, Mc3r, Drd3, Ogt, Ngfr, Nfilz, Rbm4, Pasd1, Foxo3, Cry2, Stat5a, Kdm2a, Mtnr1a,
Adrm1, Mup4, Kdm8, Hdac2, Prox1, Lhcgr, Becn1, Myh9, Gabrb1, Ankfn1, Crem, Ass1, Prok1, Pgr, Abcg2, Lgr4, Setx, Igf1r, Top1, Nr1d1, Scn10a, Dhx9, Ces1d, Plekha1, Scaper,
Nms, Sgpl1, Bhlhe41, Naglu, Esr1, Bhlhe40, Mup11, Cckbr, Pln, Kmt2a, Oas1d, Hspa8, Nos3, Hdac3, Axl, Gnrh1, Gfpt1, Cyp7b1, Casp3, Ncoa1, Ngf, Gpr157, Noct

GO term: rhythmic process
Any process pertinent to the generation and maintenance of rhythms in the physiology of an organism.
Identifier: GO:0048511
Parent terms: is a biological_process
Child terms with annotated genes: circadian rhythm (170); ultradian rhythm (1); ovulation cycle process (58); ovulation cycle (81)
